# hsa-miR-1200

Organism: Homo sapiens
Source: Harmonizome dataset TargetScan Predicted Nonconserved microRNA Targets
Set type: microRNA
Association: target gene-microRNA associations predicted using nonconserved miRNA seed sequences
Measurement: association by computational motif search

microRNA 1200. microRNAs (miRNAs) are short (20-24 nt) non-coding RNAs that are involved in post-transcriptional regulation of gene expression in multicellular organisms by affecting both the stability and translation of mRNAs. miRNAs are transcribed by RNA polymerase II as part of capped and polyadenylated primary transcripts (pri-miRNAs) that can be either protein-coding or non-coding. The primary transcript is cleaved by the Drosha ribonuclease III enzyme to produce an approximately 70-nt stem-loop precursor miRNA (pre-miRNA), which is further cleaved by the cytoplasmic Dicer ribonuclease to generate the mature miRNA and antisense miRNA star (miRNA*) products. The mature miRNA is incorporated into a RNA-induced silencing complex (RISC), which recognizes target mRNAs through imperfect base pairing with the miRNA and most commonly results in translational inhibition or destabilization of the target mRNA. The RefSeq represents the predicted microRNA stem-loop. [provided by RefSeq, Sep 2009] (NCBI Entrez Gene Database, 100302113)

Genes (434):
LINC02906, HHIPL1, SLC2A11, PXDNL, MORN5, CHM, UGT3A1, ZSWIM7, MEIOC, NFX1, CLEC2D, ANKRD36, ZNF280D, MTERF1, CASP12, AS3MT, PTGER3, RSKR, PVR, EPHX3, TMEM107, ZSCAN23, DNASE2, PDE6B, CCDC102A,
ZNF691, NR2C1, UQCR10, HSPA1L, TCTN3, MARVELD1, ABHD14B, GBP1, TPRG1, CD300LD-AS1, GAA, ALG6, POC1B, AMOTL2, TNFSF14, TXNL4A, GP2, ZNF19, PLSCR1, ABCC5, NLRC5, LEFTY1, POLM, HEPH, DCAF4,
HCK, RPEL1, TBX6, PPIA, MED22, ABCC9, RPL18A, MCM9, C5, CD1D, MYBPH, HCCS, CDH17, SLC30A8, IL25, SUSD2, TRAPPC8, TMEM106A, ADIRF, TMEM267, FBXO10, GTF2E1, SUV39H2, C17orf75, KRTDAP,
MED8, EXOG, IL18BP, SLFNL1, VPS13A, CTAGE6, CAPRIN1, TEX38, ENOSF1, TIMELESS, YY2, ZGLP1, GPR160, HLA-DPB1, SMOC1, LAT2, RTL4, TCAF2, FAM20A, CAMTA1, PTGR3, SSX2IP, TACR1, SP100, TMEM117,
TMEM59, CIAO1, ZNF397, NINL, SFXN2, MAP7, ARMC6, ATG10, BCL2L11, ERN2, THRB, TRIM7, COL20A1, PLA2G2F, REXO1L1P, TRAPPC6A, MTHFR, ACTR2, CLIP4, RPL31, TCTA, NRG1, CD248, UBE3D, BABAM2,
RGR, GPRIN1, AMACR, CEP41, CAPN14, RECQL5, DNAAF19, ADA2, IFT140, JMJD7, PTPRO, KIF4A, ASB4, TSEN2, ZNF132, ABCG2, FCRL6, MRPS35, ST6GALNAC5, SLC13A5, CTAGE9, CTAGE4, ALOXE3, SLC22A15, TPR,
ARHGEF39, PTGS2, ADD2, ADAMTSL4, TRA2B, THY1, ZNF551, RSAD2, PEX6, RPS24, SOX30, TDRKH, GABRB2, SLC2A8, LRRC15, OPN3, C21orf58, OPN1MW, UGT3A2, TRNP1, GABBR1, TRIM36, ZNF71, CARD14, LRATD1,
NHEJ1, RCC1L, SLC25A43, SIGLEC8, CMBL, ATPAF1, ENDOV, CYP27B1, TMEM203, HAPSTR1, PKD2L1, MMP25, TNFSF13B, SCRN3, TMEM200B, USP29, ISY1, MICALL1, NUDCD1, TDRD9, SCNN1A, STMN1, TIMM22, LCN10, PEX10,
FAM229B, GCK, THUMPD1, TSR2, TNFAIP8, NDUFB5, DHX37, POTEE, IL17A, SYNE4, TCP10L2, VMAC, TET2, PLRG1, SLAMF1, P2RX7, PAFAH1B2, ZNF441, POLE, CAV3, KCTD17, TPM3, PPP6R3, SNED1, USP48,
NEU3, KPNA1, HOXA1, CDCA8, POLR1F, ZNF337, FAM169BP, GRAMD2B, ADGRG7, NUTM2G, F13A1, MR1, PCDH11Y, SLC26A9, ZNF563, RAB36, BATF2, PCDH11X, AUNIP, C6orf89, CYB5R3, CTSS, CENPU, ELMOD2, POTEF,
ANKRD34C, BPHL, HRH1, DZANK1, PWWP2A, TMEM202, M1AP, PMAIP1, DSTN, TNFAIP8L2-SCNM1, OXNAD1, C6orf118, MTX2, SNX21, ATP10B, KCNQ1, RALB, TFEC, GFER, DCAF4L1, SOX1, SCNM1, CSF2, PHF20L1, REG4,
EPB41L5, RAB32, TBC1D26, SBF2, CNGB1, MAGI3, FOXA1, GRM1, RPUSD1, MVD, MILR1, CNNM3, VIPAS39, KCNT1, GPR156, TMED7-TICAM2, MCM6, NFATC2IP, NDE1, CLN5, SIAE, MTFP1, EFTUD2, ZNF343, TMBIM1,
PLCXD1, CYP39A1, KIF7, RRP15, CEP126, EFR3A, CDR1, TRIM62, ABCA3, ZNF610, TOMM40L, BCAS1, TRAPPC1, MS4A3, MPO, DOCK9, TICAM2, H3-5, IFNG, SFTPB, SYT15, RAD23B, PLAAT5, PNPLA5, WNT16,
ENPP6, C1orf210, LAMA3, TENT4A, RPS6KL1, ANKRD16, HSPG2, ASCC3, SLC28A3, SERPINF2, DNAH12, RGS14, ALPK1, ZGPAT, PITPNB, PRKAA2, MGST3, ALOX15B, ZCCHC3, NOS3, KIAA1755, C16orf82, C22orf46P, CFAP91, NKAIN3,
DENND2D, ANAPC7, ZNF667, TNK2, PDLIM4, RUNDC3A, GLCE, ARHGAP11A, CDRT4, MYO15A, KRT6B, ADGRL4, NEK3, ALDH6A1, FADS6, PSG7, WDCP, ZMYND11, CHRNA4, ZNF623, C6orf136, SYNPO, GALNT6, C5orf46, LRP11,
SLC7A11, GRHL2, AP1M1, TMEM123, RASSF1, AKR7L, ZNF517, RAP1GDS1, SIRAL1, FRMD7, LILRB3, CD46, CLN6, F2RL1, CBX1, FAHD1, C20orf203, HABP2, CFAP300, MROH9, HDIP1, RBM19, UTS2B, SELE, NFIC,
CPS1, NUCKS1, LILRB2, CEP128, RAB9B, GJB4, UBE2F, ZBTB38, KLF8, HLA-DRB3, RRP12, LIN28A, ERP27, PRELID2, MRPL35, TPP1, CCDC125, CTNND2, ADPGK, ANGPTL2, PRP4K, HS3ST5, ASTN1, DNAH11, AP3M1,
ACSF3, IHO1, OAS2, PHLDA3, RSAD1, ALDH18A1, DCSTAMP, H2BC18, POPDC3

Link: http://www.targetscan.org/cgi-bin/targetscan/vert_70/targetscan.cgi?mirg=hsa-miR-1200
